# structural constituent of chromatin

Organism: Canis lupus familiaris
Source: Gene Ontology annotations
Aspect: molecular function
Evidence codes: IBA biological aspect of ancestor; IEA electronic annotation

The action of a molecule that contributes to the structural integrity of chromatin.

Genes annotated directly (1):
- LMNTD2 (lamin tail domain containing 2): enables, IBA; IEA

Genes annotated directly: enables, IEA; IBA (45):
- H2AC14 (H2A clustered histone 14)
- A0A8I3NZV6
- H2AC25 (H2A clustered histone 25)
- H2AC19 (H2A clustered histone 19)
- A0A8I3PS44
- H2BK1 (H2B.K variant histone 1)
- H2BC21 (H2B clustered histone 21)
- H2AC15 (H2A clustered histone 15)
- A0A8I3S8M0
- CENPA (centromere protein A)
- A0A8I3NXI1
- A0A8I3NV88
- H2AC6 (H2A clustered histone 6)
- H3C4 (H3 clustered histone 4)
- H2AC21 (H2A clustered histone 21)
- A0A8I3PWQ3
- LOC611989 (histone H2B type 2-E1)
- LOC612779 (histone H3.3A-like)
- H2AC1 (H2A clustered histone 1)
- H2AC16 (H2A clustered histone 16)
- LOC119877882 (histone H2B type 1-C/E/F/G/I)
- H2BL1 (H2B.L histone variant 1)
- A0A8I3PWE4
- H2BC26 (H2B clustered histone 26)
- H2AX (H2A.X variant histone)
- H2AJ (H2A.J histone)
- A0A8I3Q3X7
- H2BC3 (H2B clustered histone 3)
- MACROH2A2 (macroH2A.2 histone)
- LOC119868799 (histone H2B type 2-E1-like)
- A0A8I3NWA6
- A0A8I3PWM3
- A0A8I3PE27
- H2AC4 (H2A clustered histone 4)
- LOC119868496 (late histone H2B.L4-like)
- MACROH2A1 (macroH2A.1 histone)
- LOC119864260 (histone H2B type 2-E1-like)
- A0A8I3NGE8
- H2AC9 (H2A clustered histone 9)
- H2BC15 (H2B clustered histone 15)
- LOC119877881 (histone H3.1)
- LOC119867697 (histone H4)
- H2AC13 (H2A clustered histone 13)
- A0A8I3PLP3
- H2BC2 (H2B clustered histone 2)

Genes annotated directly: enables, IEA (16):
A0A8I3NEW3, A0A8I3PMJ3, A0A8I3PMM4, A0A8I3Q8U2, H1-0, H1-1, H1-10, H1-2, H1-3, H1-4, H1-5, H1-6, H1-8, H2AZ1, H2AZ2, LOC102157138

Identifier: GO:0030527
Parent terms: is a structural molecule activity
